microRNA set: AACAAAU
Species: Homo sapiens
Database: miEAA, miRBase Seed family mature

microRNAs (2):
hsa-miR-7-1-3p, hsa-miR-7-2-3p
